# HMGA1 (high mobility group AT-hook 1)

Organism: Homo sapiens
Source: ChEA3 tissue library, skin
Content: genes co-expressed with the factor in samples of this tissue

Co-expressed genes (300):
TRIM28, NACC1, TKT, PGAM1, CARM1, SNRPA, TCF3, PELP1, SMARCD1, BAG6, PTBP1, DAZAP1, BSG, PARD6A, RBM38, PKM, SLC45A3, PRMT1, VARS1, TTLL12, MTA1, MID1IP1, DBN1, HK1, SPINDOC,
ETV4, NELFB, HIRA, SGTA, PRRC2A, NECTIN2, DDX54, TAF6, EEF2, SF3A2, KHSRP, GRAMD1A, LPCAT1, FKBP8, PPM1G, PSMD3, TRAF7, STRN4, SNAI3, PFN1, UBA1, PTPA, HNRNPL, PES1, MMP15,
PNPLA6, DCAF15, SPATC1L, CTB-50L17.10, SMARCB1, FBXL19, SEPHS1, CARHSP1, SENP3, HSF1, BAHD1, ATP13A2, SCAF1, SND1, PPP2R1A, HTR7, USP5, MAPK8IP1, RCOR2, ANKRD24, SLC75A1, LLGL1, N4BP3, NIPSNAP1, BCL2L12,
ATXN7L3, TRAP1, NMT1, HNRNPAB, VRTN, MAP1S, AHCY, U2AF2, SYT6, YBX1, YBX2, PHC1, MAPKAP1, SH2B2, NCLN, WDR5, STEAP3, KLF16, RIMS4, LSM4, MRPS34, SLC39A1, CBS, LONP1, RAC3,
TRAF4, RANGAP1, EIF5A, CAD, LRFN4, CDK16, KIF1A, ZNF787, PODXL, BTBD2, CYP2S1, DHRS13, BAX, PHC1P1, RP5-1187M17.10, PRKCSH, CHST4, RALY, UBE2S, ARF3, TOMM40, KLC2, PLCB3, DLG4, STARD3,
UNC5D, GSK3A, CHERP, DGKZ, LIN28A, DPP3, ZDHHC19, LARGE2, LAPTM4B, SYT3, SNRPN, UBE2I, SYNDIG1L, ZBTB12, WDR45B, ZSCAN10, GANAB, DLST, LIN28B, CBX2, BCR, RNF167, CHTF8, PPP1R26, EPHB4,
ZIC3, PPP6R1, GAL3ST3, THOP1, GFER, GLYR1, EIF3B, HDGF, YKT6, FAM131B, GTF2H4, TRIM71, KDM1A, SLC1A5, CENPVL1, RP11-141O19.1, EXTL3, EHMT2, CNOT3, C19orf84, GNAI2, PDAP1, CRIPTO, XAB2, ELAC2,
RCC2, HMGA1P1, APEH, USP44, ARHGDIA, SMARCA4, DAG1, TSSK5P, SLC7A3, KLHDC7A, CALM3, NSMF, SF3A1, CSNK1G2, REXO1, ARID3B, TEAD2, ATXN2L, SHC1, CCDC92B, ZBTB45, PGAP6, BOP1, BEND4, DPYSL3,
OTX2, UPF1, CLDN6, CAMKV, ZIC2, SALL4, CLPTM1, LSM14B, PRSS50, NMRK2, RNF44, CNMD, PRSS44P, FLII, MED24, PDZD4, ADD2, PIK3R2, SREBF2, TUFM, ALPL, GPS1, AP3D1, MCRIP2P1, OGDHL,
FGFR4, PTPRU, ZMYND19, SEPTIN9, LYPLA2, CCAR2, DNMT3B, SLC52A2, SSRP1, RTN4R, BCL2L1, BRSK1, ZIC5, PPP5C, MAD2L2, VCP, MBOAT7, HYOU1, MGAT4B, CCDC106, SCN4A, UBE2M, C13orf42, CRIP3, FAM171A2,
FZD5, GRID2, BNIP3P9, STIP1, EIF3C, CRYGEP, CELSR3, SMG5, ATAD3A, DHX37, PDE9A, MAF1, NLN, TCOF1, ALYREF, MARS1, RAB35, POLRMT, SF3B4, G6PD, FSCN1, ZMYM3, RP1-302G2.5, ZNF205, NOMO1,
JPH3, AXIN1, JPH4, RAVER1, GABRA5, C1QBP, KIFC1, MSH2, LRFN2, QSOX2, TEAD4, SCAMP5, ZNF653, RABL6, LMNB2, NUDC, GNB2, KLHDC3, APP, ZSCAN1, SNRPB, PPP1R14B, CD24, TSSK6, ITM2C
